Organism: Homo sapiens
Source: Harmonizome dataset GO Biological Process Annotations 2025
Set type: biological process
Association: gene-biological process associations from curated gene annotations
Measurement: association by literature curation

Genes (114):
ABCB1, ACVR1B, ANAPC1, ANAPC2, ARPP19, AURKA, BCAT1, BIRC5, BRSK1, BRSK2, CACUL1, CAMK2A, CCDC57, CCNA1, CCNA2, CCNB1, CCNB2, CCNB3, CCND1, CCND2, CCND3, CCNE1, CCNE2, CCNF, CCNG1,
CCNG2, CCNI, CCNI2, CCNJ, CCNJL, CCNO, CCNP, CCNY, CDC23, CDC25A, CDC25B, CDC25C, CDC27, CDC34, CDC7, CDK1, CDK14, CDK2, CDK3, CDK4, CDK6, CDKN1B, CDKN3, CDPF1, CHEK2,
CHMP2A, CHMP4B, CHMP7, CLASP1, CLASP2, CTDP1, CUL1, CUL2, CUL3, CUL4A, CUL4B, CUL5, DBF4, DNM2, E2F3, EIF4E, EIF4EBP1, ENSA, EPS8, FBXL15, FBXL7, FOXM1, GPR132, GSPT1, HINFP,
KDM8, KHDRBS1, LATS1, LATS2, LCMT1, MASTL, MELK, MYC, NES, PHF8, PIM2, PKMYT1, PLCB1, PLK1, PLK2, PLK3, POLE, PPME1, PPP2R2D, PPP6C, RCC1, RPS6KB1, SPAST, SPDYA, TACC3,
TAF2, TPD52L1, TRIM71, UBE2A, UBE2C, UBE2S, USH1C, USP22, USP26, USP29, USP37, UXT, WEE1, ZNF324

Set: mitotic cell cycle phase transition
The cell cycle process by which a cell commits to entering the next mitotic cell cycle phase. (Gene Ontology, GO_0044772)
Link: http://amigo.geneontology.org/amigo/term/GO:0044772
